Organism: Dictyostelium discoideum
Source: Gene Ontology annotations
Aspect: molecular function
Evidence codes: IBA biological aspect of ancestor; IEA electronic annotation; ISS sequence or structural similarity

Genes annotated directly (1):
- DDB_G0279967 (UPF0406 family protein): enables, ISS; IBA; IEA

GO term: poly(U)-specific exoribonuclease activity, producing 3' uridine cyclic phosphate ends
Catalysis of the reaction: a 3'-end uridylyl-uridine-RNA = a 3'-end 2',3'-cyclophospho-uridine-RNA + uridine.
Identifier: GO:1990838
Parent terms: is a 3'-5'-RNA exonuclease activity
